sulfur compound metabolic process
Candida tropicalis MYA-3404, Gene Ontology annotations

The chemical reactions and pathways involving the nonmetallic element sulfur or compounds that contain sulfur, such as the amino acids methionine and cysteine or the tripeptide glutathione.

Identifier: GO:0006790
Synonyms: sulfur metabolism; sulphur metabolic process; sulphur metabolism
Parent terms: is a metabolic process
Child terms with annotated genes: sulfur amino acid metabolic process (17); sulfate assimilation (3); acyl-CoA metabolic process (11); glutathione metabolic process (7); biotin metabolic process (5); lipoate metabolic process (2); coenzyme A metabolic process (3); thiamine-containing compound metabolic process (4); sulfur compound biosynthetic process (29); sulfur compound catabolic process (3); S-adenosylmethionine metabolic process (2)
Aspect: biological process
Evidence codes: IEA electronic annotation

Genes annotated directly (1):
- CTRG_02963 (halotolerance protein HAL2): acts upstream of or within, IEA

Further genes annotated to more specific terms (52):
- CTRG_02770 (pantothenate kinase)
- CDG1 (Cdg1p)
- GCS1 (glutamate--cysteine ligase)
- MET3 (sulfate adenylyltransferase)
- CTRG_01109 (cystathionine beta-lyase)
- THI13 (4-amino-5-hydroxymethyl-2-methylpyrimidine phosphate synthase)
- MET13 (methylenetetrahydrofolate reductase (NAD(P)H))
- MET4 (Met4p)
- CAT2 (carnitine O-acetyltransferase)
- CTRG_05854 (adenosylmethionine-8-amino-7-oxononanoate transaminase)
- ACS2 (acetate--CoA ligase)
- MET14 (adenylyl-sulfate kinase)
- HOM6 (homoserine dehydrogenase)
- CTRG_02026 (methylenetetrahydrofolate reductase (NAD(P)H))
- THI20 (trifunctional hydroxymethylpyrimidine kinase/phosphomethylpyrimidine kinase/thiaminase)
- DUG3 (glutamine amidotransferase subunit)
- CTRG_01510 (uncharacterized protein)
- CTRG_04980 (uncharacterized protein)
- CIS2 (gamma-glutamyltransferase)
- GLR1 (glutathione-disulfide reductase)
- CTRG_00773 (uncharacterized protein)
- CTRG_04903 (uncharacterized protein)
- GSH2 (glutathione synthase)
- SAM2 (methionine adenosyltransferase)
- ACS1 (acetate--CoA ligase 1)
- TES1 (Tes1p)
- CTRG_03190 (thiamine diphosphokinase)
- MET15 (bifunctional cysteine synthase/O-acetylhomoserine aminocarboxypropyltransferase)
- CTRG_05546 (methylthioribulose 1-phosphate dehydratase)
- MET1 (uroporphyrinogen-III C-methyltransferase)
- CTRG_01277 (putative acireductone synthase)
- ACH1 (acetyl-CoA hydrolase)
- BIO2 (biotin synthase)
- HPD1 (Hpd1p)
- CTRG_01006 (uncharacterized protein)
- ECM38 (Ecm38p)
- MVD (diphosphomevalonate decarboxylase)
- CTRG_01511 (uncharacterized protein)
- CTRG_06121 (putative dephospho-CoA kinase)
- CTRG_01492 (uncharacterized protein)
- THI6 (bifunctional hydroxyethylthiazole kinase/thiamine-phosphate diphosphorylase)
- LAB5 (putative lipoate synthase)
- CTRG_05853 (dethiobiotin synthase)
- HMG1 (hydroxymethylglutaryl-CoA reductase (NADPH))
- CTRG_04781 (lipoyl(octanoyl) transferase)
- CTRG_02772 (putative cysteine synthase)
- MET2 (homoserine O-acetyltransferase)
- CYS4 (cystathionine beta-synthase)
- CTRG_01513 (uncharacterized protein)
- TES15 (Tes15p)
- GLO2 (hydroxyacylglutathione hydrolase)
- MET16 (phosphoadenylyl-sulfate reductase (thioredoxin))
